Gene set: PMC3738137-bjc2013359x6.pdf-4-TRPS1 TRPS1
Species: Homo sapiens
Database: Enrichr library Rummagene transcription factors
Study: PMC3738137
Set type: gene sets mined from supplementary tables of open-access papers
Resource: https://rummagene.com/

Genes (60):
RPRD2, BTBD7, MMS22L, KRT1, LATS2, AKAP9, EHBP1L1, DOCK10, SPTBN1, GTF2IRD1, USP54, SACK1C, XAB2, CAPRIN2, MYO16, PTGS1, CPSF1, DGKQ, PAF1, PRDM2, GLI3, TBL3, ZNF518A, ZNF644, PHEX,
RNF213, SLIT3, FLNA, PDCD11, SAXO6, ZYG11B, EML5, MIA3, GLG1, PTPRB, ASTN1, MUC5AC, DIDO1, HAL, TMC7, MACF1, CCDC27, KNL1, HEATR1, UNC13B, TEX14, ADAR, HEATR5B, KIF15, PTPRF,
PLK4, ARID4A, BRPF3, RRBP1, C5, FLNB, TOGARAM2, IFT172, ODF2, NSD1
